PMC10336256-BLOODA ADV-2022-009521-mmc1.pdf-18-FLT3 FLT3
Homo sapiens, Enrichr library Rummagene kinases

Study: PMC10336256
Set type: gene sets mined from supplementary tables of open-access papers
Resource: https://rummagene.com/

Genes (28):
GRIN2A GATA1 H3-3A GLI1 GATA3 FUBP1 FYN GSK3B GNA13 GPC3 FOXL2 GLI2 GNAS HDAC4 FOXP1 GRM3 GATA2 FUS FLT4 GNA11 GAB4 GAB2 FRS2 ADGRA2 FOXA1
FOXO1 GNAQ H3-5
